Organism: Homo sapiens
Source: Human Phenotype Ontology gene annotations

Genes with this phenotype in their diseases (2):
- FBN2 (fibrillin 2): Congenital contractural arachnodactyly (ORPHA:115, very frequent)
- MED12 (mediator complex subunit 12): intellectual developmental disorder, X-linked, syndromic, Lujan-Fryns type (OMIM:309520)

Further genes annotated to more specific terms (99):
HSPG2, LONP1, CHD7, ZSCAN10, SEC24C, AHDC1, NFIA, GNAI3, AMER1, CBL, EFTUD2, SMC1A, KANSL1, EBF3, LZTR1, TGFB3, FZD2, NFIX, MAPRE2, RECQL4, TMEM94, MARK2, TCF3, FANCB, KIAA0586,
CREBBP, FREM1, BCOR, ACTB, ZFX, HYAL2, SLC26A2, DACT1, RREB1, CACHD1, RNU4-2, JKAMP, PPP1CB, TRIO, PPP2R3C, KCTD1, TFAP2A, NARS1, CTCF, BHLHA9, KDM2B, TBX2, FN1, CSNK2A1, RPS23,
KMT2D, TBX1, TUBB, HIRA, PYCR2, COL2A1, BCL11A, PIGL, PIGA, FGFR2, CLIC2, SLC6A8, POGZ, BICRA, PLCB4, TWIST1, PIGB, EBP, VPS51, AGO2, JMJD1C, UFD1, CPT2, HOXA2, SALL1,
CSPP1, SCARF2, GNB1, NAA10, SLC16A2, ASXL2, PGM2L1, PIGN, SCNM1, ZMYND11, ZNF462, CHUK, FOXP2, COMT, ARVCF, GP1BB, CDK13, RNU5B-1, GON4L, AMMECR1, TASP1, ERF, DDX6, SEMA3E

Phenotype: Abnormally folded helix
Any structural anomaly of the border of the helix, which usually forms a rolled rim but is highly variable in shape.
Identifier: HP:0008544
Parent terms: is a Abnormal helix morphology
Child terms with annotated genes: Overfolded helix (93); Underfolded helix (7)
